# TFAP2E (transcription factor AP-2 epsilon)

Organism: Homo sapiens
Source: ChEA3 tissue library, liver
Content: genes co-expressed with the factor in samples of this tissue

Co-expressed genes (300):
FBXL19, CTDNEP1, HSD17B1P1, LZTS2, RP4-740C4.5, DLG4, CCDC137, PLEKHM2, ARFGAP1, ADM5, EDC4, ZC3H18, ARHGEF25, ZNF337, SPINDOC, CCDC102A, TMOD4, CCDC86, ZNF668, FOXK2, FRS3, FBXO41, ODF2, TWNK, TRMU,
ZNF786, MRGBP, PRPF6, SRGAP2, ELF4, PABPC1P7, SYDE1, RBM4, ALYREF, TRGVA, MRPS18CP4, RCC2, TRBJ2-5, CTD-2021A8.3, NELFB, LA16C-60H5.7, WDR82, CACNB1, GNB3, PLCB3, STK32C, KLC2, TPD52L2, IMPDH1, RPTOR,
MTHFD1L, PXN, RP11-62H7.2, GNG3, NEURL4, SETD1A, AC009133.23, CEP131, ABCC1, BTN2A1, TEX46, SLC16A3, NLGN2, RPS15AP7, PPP1R9B, TBC1D10B, RP13-122B23.9, PRMT5, TBKBP1, PABPC4, SPHK1, FCHSD1, RP11-146E13.5, PRDM4, SENP3,
TRMT1, OSBPL5, SPEF1, RP11-463C14.1, FTSJ3, SOX12, DTX3, RP11-68E19.1, FAM53C, SAMD1, RAP1GAP2, DAXX, RP13-650G11.1, GRK2, AC096582.9, ESS2, PHF2, IL17B, GNRH1, RRP12, ATAD3B, EHMT2, ATP2A1, ISCA1P3, RSL24D1P11,
CTC-479C5.6, MTA1, CSNK1G2, HSP90AB1, TMEM89, AK4P4, C22orf23, XRCC6P3, ANKRD13B, TRBV10-1, ZCCHC18, JMJD6, SH3GL1, MPP3, CAPN10, DHX37, AC006335.2, GALR2, RP11-287D1.3, TMEM59L, GOLGA2P10, TRIM28, CCAR2, KTI12, HOXA4,
RP11-496I2.5, DUXAP9, BRMS1, ZNF629, TRBV21-1, CCDC116, NOB1, SLC26A10P, RIPOR1, SMARCAL1, NPIPP1, CTC-281F24.5, ZBTB12, NACC1, GOLGA2P7, PKD1P6, XPO6, TMEM44, SLC25A1P5, WDR46, PPM1G, AL022345.7, ZMYND19, RAVER1, MAP7D1,
GNB1, HOMER3, JRK, RPL31P57, FNDC10, NT5CP1, KLHL17, AMPD3, VARS1, PSMC1P5, CIZ1, NXF1, RABL6, DCAF15, MINK1, CENPB, OR52N4, FAM43B, NOMO1, HEXIM1, BMS1, STIP1, TAOK2, JADE2, BORCS8-MEF2B,
HMGXB3, RPS29P20, LRP8, ISL2, RAB35, PHLDA3, FAM90A1, ZNF384, SMPD4, SIX5, KRTAP5-1, CUEDC1, QSOX2, KIF7, PDE4A, WASH4P, RP11-15K19.2, DNASE1L2, PIP5K1C, NME2, MYBBP1A, DUSP8P5, AGAP2, FHOD1, CNIH2,
SEPTIN9, TRPV2, NUCLEOLIN, TBC1D20, TGFB1, NOP2, OR11H7, ZCCHC3, RP11-29H23.7, LSM14B, MPP2, PRX, AC004985.12, CSPG4P10, RP11-108F13.2, PRPF19, SH3BP1, DCTN5, RP11-466C23.5, CTB-50L17.10, CEP250, PIDD1, GTF3C1, PKN1, MED15,
HSPE1P25, TRERF1, ZNF74, RCOR2, CXorf65, DDN, MYO9B, SGSM2, PELI3, ZKSCAN8P1, YBX3, RPL30P2, ZFTA, VPS37B, LIMK1, PIEZO1, CSNK2A1, RBM4B, COLGALT1, PRMT2IP, ZBTB2, CAD, RNF166, MAGEE1, FKBP10,
PRMT1, ACIN1, SLC41A1, PPP1R3D, ABCF1, KLRC2, ZNF646, CTD-2135J3.4, PPM1M, SLC26A6, BRPF1, SNX18P3, RNF31, KLRC3, IK, HNRNPUL2, RPL27, NAA40, PALB2, ARHGEF19, WBP11, SLC1A5, FBF1, MED24, ZSWIM9,
TULP3, CSNK1D, GPATCH8, MICALL1, AL022345.10, NANP, DEF8, POLR3A, TEAD4, APEX1, CHST10, L3MBTL2, LPCAT1, CRLF1, CDKN2B, SKOR1, PDCD11, TFPT, SKI, PPP2R3B, UBE2Z, HNRNPA1P10, SMYD5, KIAA0753, CHD3
